GO term: core TFIIH complex portion of holo TFIIH complex
Species: Schizosaccharomyces pombe
Database: Gene Ontology annotations
Description: The core TFIIH complex when it is part of the general transcription factor TFIIH.
Identifier: GO:0000438
Synonyms: SSL2-core TFIIH complex portion of holo TFIIH complex
Parent terms: is a transcription factor TFIIH core complex; part of transcription factor TFIIH holo complex
Aspect: cellular component
Evidence codes: IBA biological aspect of ancestor

Genes annotated directly (1):
- ssl1 (transcription factor TFIIH complex subunit Ssl1): part of, IBA
